Organism: Homo sapiens
Source: Harmonizome dataset NURSA Protein-Protein Interactions
Set type: interacting protein
Association: protein-protein associations by co-occurrence of proteins in complexes recovered using IP-MS
Measurement: protein complex by immuno-precipitation followed by mass spectrometry

Genes (4):
- CSTF2T (cleavage stimulation factor subunit 2 tau variant)
- UBQLN4 (ubiquilin 4)
- VASP (vasodilator stimulated phosphoprotein)
- PGAM5 (PGAM family member 5, mitochondrial serine/threonine protein phosphatase)

Gene set: THSD1
thrombospondin, type I, domain containing 1. The protein encoded by this gene contains a type 1 thrombospondin domain, which is found in a number of proteins involved in the complement pathway, as well as in extracellular matrix proteins. Alternatively spliced transcript variants encoding different isoforms have been observed for this gene. [provided by RefSeq, Jan 2009] (NCBI Entrez Gene Database, 55901)
Link: http://www.ncbi.nlm.nih.gov/gene/55901
